# duodenal mucosa

Organism: Sus scrofa
Source: TISSUES (Jensen lab), knowledge channel; confidence from 1 to 5
Aspect: BrendaTissueOBO

The duodenal mucosa (and that of the rest of the intestines) is classified as simple columnar. The cells rest on a basal lamina, which you may be able to make out in this image as a bright line underneath the cells. They sit over the lamina propria, the loose collagenous CT, filled with cells, that constitutes the core of each villus.

Genes annotated directly (1):
- TMPRSS15 (transmembrane serine protease 15): confidence 4, UniProtKB-RC

Identifier: BTO:0000367
Parent terms: is a intestinal mucosa; part of duodenum
